Transcription factor: NR4A2 (nuclear receptor subfamily 4 group A member 2)
Species: Homo sapiens
Database: ChEA3 tissue library, all tissues
Content: genes co-expressed with the factor in samples of this tissue

Co-expressed genes (300):
TRAV29DV5, EBF3, COX7BP1, PBX1, CSRNP1, JUNB, COQ10B, CELF4, LMX1A, NR4A3, NR4A1, ZFP36, FOSB, JUND, ZNF331, STK17B, ZNF80, TRBV10-3, NTM, PER1, AC007041.2, EGR2, RP11-722G7.1, IRS2, TNFAIP3,
MTND1P15, RP11-402G3.5, RP11-39E3.5, RGCC, SYTL3, ATP5MC1P7, HNRNPABP1, TOX3, CREM, CLK1, PCDH8, TRBV6-1, SCN3A, EPC1, KLF6, NHLH2, SAMD11P1, AL109927.1, CSRNP3, RPL7P54, WWP1P1, RP11-574K11.31, CBLB, MATN1, HECA,
BTG2, PTGER4, KLF2, RP11-798K23.5, MYLIP, GOLGA6L4, FOS, MYL6P2, NFKBIZ, BTBD9, RNF19A, NFKBID, AC013267.1, CCER1, ELAVL4, CH507-42P11.8, ANKRD62, FOXA2, FOXP2, SOBP, TAMALIN, JUN, BTG1, KLHL1, TOB1,
CPEB3, TSHZ2, SH2D2A, CXCR4, RP11-365H23.1, KLF4, MXRA5Y, CELF2, YPEL5, PDE4B, TRBV4-2, EIF1, IER2, SCML4, TRAJ23, CASD1, CNTN5, GEM, CCR4, PCNPP1, CCT6B, NEXMIF, FOSL2, TRAJ27, MYRIP,
DRC5, ID2, MAPT, DUSP10, HSP90AA2P, DDX6, PPP1R15A, TMSB10, C2CD4B, EN1, TUBB4BP3, USP36, RPSAP75, RPS8P6, TRAJ28, SLC9A3P3, LPCAT4, PLK3, TRBJ2-6, EGR3, PKIA, HUS1B, PLPP1, PCDH17, KIAA1549,
AC125232.1, OR7E66P, KCNJ6, AC005336.5, SELENOK, ARID5A, RNF125, BHLHE40, AF186192.5, RHOH, TACR3, B3GNT4, PNRC1, ZNF385D, KLHL29, DMRTA2, CES4A, ELF1, PIK3IP1, NCAM1, REL, KDM6B, CD6, CD5, TSC22D3,
SAMSN1, PDZD7, OTUD1, SSX7, CHRNA4, KCND3, SCHIP1, GAP43, ATXN7, GRM5, TMEFF2, CD69, ITK, RP11-777B9.1, NKX6-3, RP11-465N4.2, KAT7, RNF103, P2RY10, KIDINS220, CDK7P1, GPCPD1, CD28, TRAT1, HTR3B,
ARL4C, WHAMM, GRIK2, DNER, IQCJ, SENP7, TSPYL2, AC003002.4, CHD2, TRBJ1-2, PLEKHM1P1, STIMATE-MUSTN1, SLC4A1APP1, NFKBIA, TNFRSF25, RP11-383G6.4, RGS1, NTRK3, RAB3C, MKNK1, TUBBP2, CNOT6L, TSACC, DNAJC27, HBEGF,
TMC8, RP11-312J18.5, SLITRK5, NLRP3, CD72, KLF11, SEZ6L2, RP11-402J7.2, PGM2L1, HSP90AA1, LAX1, PBX4, CD96, GABRA2, SLC24A3, RPL35AP15, MPZL3, TLE3, AC159540.14, FTLP6, NXF1, IER5, WDR47, ZFP36L2, RP11-437B10.1,
LMO3, SYNE3, CCL4, RBKS, MEF2D, PTS, IL21, SMG1P5, SIK1, ZBTB21, MAP3K8, VPS37B, CDC42SE2, TAOK3, DUSP1, DNAJB6, SARAF, MAP2, PTPRN2, RP11-564A8.8, LA16C-13E4.3, NCALD, NLRP1, MCL1, CYTIP,
ARF4P1, CTSW, MKRN9P, MLKL, TAGAP, PTPN22, RRAGB, AFF3, PRDM1, RP11-154D3.1, OR7E55P, RASSF5, SH2D3A, EN2, GPR151, DUSP2, BNIP3P25, PAQR7, NALF1, STMN1, TRAJ47, TRAC, AP4M1, SMG1P2, RP11-411B6.6,
GRIA3, BRD10, ATP5MC1P5, LINC02881, BEX5, ZDHHC8, CARS2, PKMP2, ZNF800, LCN8, CACNA2D2, CD83, UBE2QL1, HSPA1A, RP11-2I17.1, DEF6, WDR70, CTBP2P4, PHB1P15, BCL2L11, KLRC4, IGHV4-31, R3HDM2, ZC2HC1A, ZBTB20
